Organism: Caenorhabditis elegans
Source: WormBase anatomy annotations
Further genes annotated only to more specific terms: 2440

Genes expressed here (1):
- let-70 (Ubiquitin-conjugating enzyme E2 2): WBPaper00002501

Structure: ventral ganglion (ant)
ventral ganglion, anterior part.
Identifier: WBbt:0005266
Parent terms: is a ventral ganglion
Child terms with annotated genes: AVL (639); RIH (593); AIAR (346); AIAL (604); SMDDR (493); SMDDL (494); SMBVR (333); SMBVL (333); SMBDR (333); SMBDL (477); SIBVR (333); SIBVL (510); SIAVR (490); SIAVL (344); SIADR (488); SIADL (489); SAADR (46); SAADL (228); RMHR (30); RMHL (223); RMFR (29); RMFL (29); RMDDR (371); RMDDL (492); RIR (266)
